Foxm1 (forkhead box M1)
Mus musculus, DoRothEA

Confidence scale: A (highest, curated) to E (lowest, predicted from motifs or co-expression)

Confidence A, positive mode of regulation (34):
Pecam1, Lama4, Brca2, Plk1, Onecut1, Cenpa, Xrcc1, Cdc25b, Skp2, Ccnd1, Esr1, Vegfa, Itgb1, Foxf1, Cdx2, Cenpf, Cks1b, Mmp2, Aurkb, Cdk1, Cenpb, Myc, Lama2, Bmi1, Cdc25a,
Cdc6, Ccnd2, Cdkn1a, Cdc25c, Cyp7a1, Cdkn1b, Fos, Birc5, Ccnb1
